SAPCD1-AS1
Homo sapiens, Enrichr library lncHUB lncRNA Co-Expression

Set type: genes whose expression correlates most with the named gene across public RNA-seq samples
Resource: https://amp.pharm.mssm.edu/lnchub/

Genes (100):
AARSD1, ACADVL, ANKS3, ARL16, ARL6IP4, ATP5F1D, ATP5IF1, B9D1, BLOC1S1, BRICD5, C6orf136, CATIP, CCDC12, CCDC24, CCDC57, CCS, CDK10, CDK3, CDK5RAP3, CDPF1, CENATAC, CHKB, CHKB-CPT1B, COQ4, COX4I1,
DALRD3, DENND6B, DOC2A, DRC12, DRC4, DRICH1, DXO, ECI1, EDF1, EME2, ENKD1, EXD3, FKBP2, GADD45GIP1, GRIN3B, HEXD, IFT27, IFT43, INO80E, KLHDC4, LRRC75B, LSMEM2, LUC7L, MAP3K12, MED11,
MMP24OS, MRPL23, MSH5-SAPCD1, MYG1, NAT14, NDUFB8, NEIL1, NOXA1, NPIPA2, NPIPA8, NPIPB7, NT5C, OGFOD2, OXLD1, PAXX, PCED1A, PCSK4, PDZD7, PET100, PHKG2, PHPT1, PILRB, PJVK, PMFBP1, PNKP,
POP5, PPP1R35, PRKRIP1, PTGES3L-AARSD1, QTGAL, QTRT1, RAD9A, RSPH14, SAPCD1, SCRN2, SNRNP35, SPATA33, SPG7, SPSB3, TAFAZZIN, TMEM219, TMEM234, TP53I13, TSNAXIP1, VWA7, WASHC1, ZBTB48, ZFAND2B, ZNF688, ZNHIT1
